Organism: Homo sapiens
Source: Rat Genome Database disease ontology annotations
Evidence codes: EXP inferred from experiment

Genes annotated directly (2):
- TRPV1 (transient receptor potential cation channel subfamily V member 1): EXP from CTD PMID:27545873
- TRPA1 (transient receptor potential cation channel subfamily A member 1): EXP from CTD PMID:27545873

Disease: Sneezing
The sudden, forceful, involuntary expulsion of air from the NOSE and MOUTH caused by irritation to the MUCOUS MEMBRANES of the upper RESPIRATORY TRACT.
Identifier: DOID:9000133
Synonyms: Sneezings
Parent terms: is a Respiratory Signs and Symptoms
